Organism: Homo sapiens
Source: Harmonizome dataset Sanger Dependency Map Cancer Cell Line Proteomics
Set type: cell line
Association: gene-cell line associations by differential expression of genes across cell lines
Measurement: protein expression by mass spectrometry

Higher abundance (100):
- ABCB6 (ATP binding cassette subfamily B member 6 (LAN blood group))
- ABLIM3 (actin binding LIM protein family member 3)
- AGTPBP1 (ATP/GTP binding carboxypeptidase 1)
- AHSG (alpha 2-HS glycoprotein)
- AKR1B1 (aldo-keto reductase family 1 member B)
- ALDH18A1 (aldehyde dehydrogenase 18 family member A1)
- ALDH1A1 (aldehyde dehydrogenase 1 family member A1)
- ALDOA (aldolase, fructose-bisphosphate A)
- ALDOC (aldolase, fructose-bisphosphate C)
- ALMS1 (ALMS1 centrosome and basal body associated protein)
- AMPD2 (adenosine monophosphate deaminase 2)
- ANXA4 (annexin A4)
- ARHGAP1 (Rho GTPase activating protein 1)
- ASL (argininosuccinate lyase)
- ASPM (assembly factor for spindle microtubules)
- CAPZA2 (capping actin protein of muscle Z-line subunit alpha 2)
- CBR1 (carbonyl reductase 1)
- CLASP2 (cytoplasmic linker associated protein 2)
- CNDP2 (carnosine dipeptidase 2)
- COG6 (component of oligomeric golgi complex 6)
- COPD2
- COPG1 (coat protein complex I subunit gamma 1)
- CRYZ (crystallin zeta)
- DAB2 (DAB adaptor protein 2)
- DNM2 (dynamin 2)
- DNM3 (dynamin 3)
- DPYSL3 (dihydropyrimidinase like 3)
- EPDR1 (ependymin related 1)
- FAH (fumarylacetoacetate hydrolase)
- FAM114A1 (family with sequence similarity 114 member A1)
- G6PD (glucose-6-phosphate dehydrogenase)
- GBE1 (1,4-alpha-glucan branching enzyme 1)
- GCLM (glutamate-cysteine ligase modifier subunit)
- GFPT1 (glutamine--fructose-6-phosphate transaminase 1)
- GLRX (glutaredoxin)
- GLS (glutaminase)
- GLS2 (glutaminase 2)
- GNAI3 (G protein subunit alpha i3)
- GNAQ (G protein subunit alpha q)
- GTF2H1 (general transcription factor IIH subunit 1)
- HK2 (hexokinase 2)
- HPCAL1 (hippocalcin like 1)
- HSPA12A (heat shock protein family A (Hsp70) member 12A)
- IL18R1 (interleukin 18 receptor 1)
- ITGA1 (integrin subunit alpha 1)
- ITIH2 (inter-alpha-trypsin inhibitor heavy chain 2)
- KBTBD2 (kelch repeat and BTB domain containing 2)
- LDHAL6B (lactate dehydrogenase A like 6B)
- LIMCH1 (LIM and calponin homology domains 1)
- LMAN1 (lectin, mannose binding 1)
- LOC105375357
- LPCAT1 (lysophosphatidylcholine acyltransferase 1)
- MAGI3 (membrane associated guanylate kinase, WW and PDZ domain containing 3)
- MAP3K20 (mitogen-activated protein kinase kinase kinase 20)
- MAPK3 (mitogen-activated protein kinase 3)
- MYADM (myeloid associated differentiation marker)
- NAGK (N-acetylglucosamine kinase)
- NDRG1 (N-myc downstream regulated 1)
- NHERF1 (NHERF family PDZ scaffold protein 1)
- NNMT (nicotinamide N-methyltransferase)
- NOL3 (nucleolar protein 3)
- OR8B8 (olfactory receptor family 8 subfamily B member 8)
- PDCD2L (programmed cell death 2 like)
- PDXK (pyridoxal kinase)
- PEX1 (peroxisomal biogenesis factor 1)
- PFKP (phosphofructokinase, platelet)
- PGAM1 (phosphoglycerate mutase 1)
- PGM3 (phosphoglucomutase 3)
- POLA1 (DNA polymerase alpha 1, catalytic subunit)
- PPME1 (protein phosphatase methylesterase 1)
- PRRC1 (proline rich coiled-coil 1)
- PRRC2B (proline rich coiled-coil 2B)
- PTGR1 (prostaglandin reductase 1)
- RAB1A (RAB1A, member RAS oncogene family)
- RHEB (Ras homolog, mTORC1 binding)
- RIC8A (RIC8 guanine nucleotide exchange factor A)
- RNASET2 (ribonuclease T2)
- SDE2 (spliceosome associated SDE2)
- SEC13 (SEC13 homolog, nuclear pore and COPII component)
- SEC22B (SEC22 homolog B, vesicle trafficking protein)
- SEC23A (SEC23 homolog A, COPII component)
- SEC24A (SEC24 homolog A, COPII component)
- SEC24D (SEC24 homolog D, COPII component)
- SEC31A (SEC31 homolog A, COPII component)
- SLC4A4 (solute carrier family 4 member 4)
- SOD2 (superoxide dismutase 2)
- SORL1 (sortilin related receptor 1)
- STXBP2 (syntaxin binding protein 2)
- THTPA (thiamine triphosphatase)
- TLR3 (toll like receptor 3)
- TRIP6 (thyroid hormone receptor interactor 6)
- TXNRD1 (thioredoxin reductase 1)
- UBA6 (ubiquitin like modifier activating enzyme 6)
- UGDH (UDP-glucose 6-dehydrogenase)
- USP21 (ubiquitin specific peptidase 21)
- UXS1 (UDP-glucuronate decarboxylase 1)
- WDR74 (WD repeat domain 74)
- YIPF5 (Yip1 domain family member 5)
- YKT6 (YKT6 vesicular SNARE protein)
- ZWILCH (zwilch kinetochore protein)

Lower abundance (100):
- ABL1 (ABL proto-oncogene 1, non-receptor tyrosine kinase)
- BCAS2 (BCAS2 pre-mRNA processing factor)
- BCLAF1 (BCL2 associated transcription factor 1)
- BMS1 (BMS1 ribosome biogenesis factor)
- C1QBP (complement C1q binding protein)
- CBX3 (chromobox 3)
- CHAF1B (chromatin assembly factor 1 subunit B)
- CHD4 (chromodomain helicase DNA binding protein 4)
- CHERP (calcium homeostasis endoplasmic reticulum protein)
- CLDN12 (claudin 12)
- COX4I1 (cytochrome c oxidase subunit 4I1)
- COX5A (cytochrome c oxidase subunit 5A)
- COX6B1 (cytochrome c oxidase subunit 6B1)
- COX7C (cytochrome c oxidase subunit 7C)
- CPSF7 (cleavage and polyadenylation specific factor 7)
- CSTF1 (cleavage stimulation factor subunit 1)
- CSTF2 (cleavage stimulation factor subunit 2)
- CTDSPL2 (CTD small phosphatase like 2)
- CWC15 (CWC15 spliceosome associated protein)
- DCAF8 (DDB1 and CUL4 associated factor 8)
- DDX5 (DEAD-box helicase 5)
- DHRS13 (dehydrogenase/reductase 13)
- DHX8 (DEAH-box helicase 8)
- EHMT1 (euchromatic histone lysine methyltransferase 1)
- ENY2 (ENY2 transcription and export complex 2 subunit)
- EPCAM (epithelial cell adhesion molecule)
- ERH (ERH mRNA splicing and mitosis factor)
- EXOSC10 (exosome component 10)
- EXOSC7 (exosome component 7)
- FAM120B (family with sequence similarity 120 member B)
- GLRX5 (glutaredoxin 5)
- GRSF1 (G-rich RNA sequence binding factor 1)
- GTF3C3 (general transcription factor IIIC subunit 3)
- HDHD2 (haloacid dehalogenase like hydrolase domain containing 2)
- HNRNPDL (heterogeneous nuclear ribonucleoprotein D like)
- HNRNPH2 (heterogeneous nuclear ribonucleoprotein H2)
- HNRNPR (heterogeneous nuclear ribonucleoprotein R)
- HSP90AA4P (heat shock protein 90 alpha family class A member 4, pseudogene)
- HTATSF1 (HIV-1 Tat specific factor 1)
- IDI1 (isopentenyl-diphosphate delta isomerase 1)
- IK (IK cytokine)
- ISY1 (ISY1 spliceosome associated protein)
- LOC646626
- LUC7L3 (LUC7 like 3 pre-mRNA splicing factor)
- MEAF6 (MYST/Esa1 associated factor 6)
- MED30 (mediator complex subunit 30)
- MRPL12 (mitochondrial ribosomal protein L12)
- MRPL52 (mitochondrial ribosomal protein L52)
- MRPL54 (mitochondrial ribosomal protein L54)
- MRPS18C (mitochondrial ribosomal protein S18C)
- MRPS25 (mitochondrial ribosomal protein S25)
- NDUFS4 (NADH:ubiquinone oxidoreductase subunit S4)
- NUP62 (nucleoporin 62)
- PDS5A (PDS5 cohesin associated factor A)
- PHF5A (PHD finger protein 5A)
- PNN (pinin, desmosome associated protein)
- POLR2A (RNA polymerase II subunit A)
- POLR2C (RNA polymerase II subunit C)
- POLR2F (RNA polymerase II, I and III subunit F)
- POLR2I (RNA polymerase II subunit I)
- POLR2L (RNA polymerase II, I and III subunit L)
- PPHLN1 (periphilin 1)
- PQBP1 (polyglutamine binding protein 1)
- PRPF40A (pre-mRNA processing factor 40A)
- PTGR3 (prostaglandin reductase 3)
- RAD21 (RAD21 cohesin complex component)
- RBM25 (RNA binding motif protein 25)
- RBM3 (RNA binding motif protein 3)
- RBM6 (RNA binding motif protein 6)
- SAFB (scaffold attachment factor B)
- SCO1 (synthesis of cytochrome C oxidase 1)
- SETD3 (SET domain containing 3, actin N3(tau)-histidine methyltransferase)
- SF3B1 (splicing factor 3b subunit 1)
- SF3B2 (splicing factor 3b subunit 2)
- SLC9D1 (solute carrier family 9 member D1)
- SLX9 (SLX9 ribosome biogenesis factor)
- SMCHD1 (structural maintenance of chromosomes flexible hinge domain containing 1)
- SNRNP40 (small nuclear ribonucleoprotein U5 subunit 40)
- SNRPA1 (small nuclear ribonucleoprotein polypeptide A')
- SNRPD1 (small nuclear ribonucleoprotein D1 polypeptide)
- SNRPD2 (small nuclear ribonucleoprotein D2 polypeptide)
- SNRPD3 (small nuclear ribonucleoprotein D3 polypeptide)
- SNRPE (small nuclear ribonucleoprotein polypeptide E)
- SNRPF (small nuclear ribonucleoprotein polypeptide F)
- SNW1 (SNW domain containing 1)
- SON (SON DNA and RNA binding protein)
- SRSF1 (serine and arginine rich splicing factor 1)
- SRSF3 (serine and arginine rich splicing factor 3)
- SRSF5 (serine and arginine rich splicing factor 5)
- SRSF6 (serine and arginine rich splicing factor 6)
- TIMM8B (translocase of inner mitochondrial membrane 8 homolog B)
- TOX4 (TOX high mobility group box family member 4)
- TRMT6 (tRNA methyltransferase 6 non-catalytic subunit)
- U2AF2 (U2 small nuclear RNA auxiliary factor 2)
- WTAP (WT1 associated protein)
- YME1L1 (YME1 like 1 ATPase)
- ZC3H14 (zinc finger CCCH-type containing 14)
- ZCCHC8 (zinc finger CCHC-type containing 8)
- ZMAT2 (zinc finger matrin-type 2)
- ZNF207 (zinc finger protein 207)

Gene list: RCC-ER
cell line derived from kidney (Catalogue of Somatic Mutations In Cancer)
Link: https://cellmodelpassports.sanger.ac.uk/passports/SIDM00820
